Organism: Gallus gallus
Source: Gene Ontology annotations
Aspect: biological process
Evidence codes: IEA electronic annotation

Genes annotated directly (1):
- PHF2 (PHD finger protein 2): involved in, IEA

GO term: negative regulation of rDNA heterochromatin formation
Any process that decreases the rate, frequency, or extent of ribosomal DNA heterochromatin formation.
Identifier: GO:0061188
Synonyms: negative regulation of ribosomal DNA heterochromatin assembly; negative regulation of ribosomal DNA heterochromatin formation
Parent terms: is a negative regulation of heterochromatin formation; is a regulation of rDNA heterochromatin formation
Regulates: negatively regulates rDNA heterochromatin formation
